Organism: Homo sapiens
Source: GenCC gene-disease validity submissions

Genes (1):
- TMC8 (transmembrane channel like 8): strong (autosomal recessive, Genomics England PanelApp) PMID:30036492; strong (autosomal recessive, Labcorp Genetics (formerly Invitae)) PMID:12426567 PMID:12938792; strong (autosomal recessive, PanelApp Australia) PMID:12426567 PMID:28646613; definitive (autosomal recessive, G2P) PMID:12426567 PMID:17011789

Disease: epidermodysplasia verruciformis, susceptibility to, 2
Identifier: MONDO:0032614
